Transcription factor: ZNF2 (zinc finger protein 2)
Species: Homo sapiens
Database: ChEA3 tissue library, colon
Content: genes co-expressed with the factor in samples of this tissue

Co-expressed genes (300):
RNFT2, ZNF250, MORN1, IFT22, TADA2A, ZNF620, ATG10, FAAP24, SLC4A1AP, LRRC34, EID2B, CMSS1, RAD51C, PDCD6IPP2, UTP11, KLB, AMN1, PRR3, BP-21201H5.1, MAP3K15, SLC27A5, ZC3H8, ALG11, SMYD4, LRRC37A7P,
PAPOLG, POU6F2, TTLL5, CYB5R4, ZNF595, C17orf75, ZNF555, PRKN, CLHC1, CDH18, ARL17B, ZNF566, SCAI, NOX5, CDIN1, WBP2NL, NDUFAF6, TMEM239, RP11-286N22.8, MEIOC, HADHAP1, TMEM17, CHEK2, HYKK, UBE2D4,
ANAPC15, DNAJC24, SYNPO2L, TDP1, HAUS3, ELP4, HAUS8, RPL23AP82, ZNF557, ZNF425, MROH8, ARSG, ZNF786, COA8, ZNF791, NUBPL, ABCB9, POLR3A, TUBGCP5, NSUN4, TTC5, ZNF669, ZBTB3, ATP1A4, MRPL42,
ZNF200, MTRFR, MPLKIP, IFT56, ZNF568, ZNF835, NPHP1, YAF2, INPP5B, C9orf85, HSPA4L, CHST12, ZNF430, TFAP4, ABRAXAS1, ZNF426, SCNM1, C9orf78, CFAP68, SPEF2, KATNAL2, CCDC90B, MMACHC, LRRC49, RPH3A,
DPH6, ZNF674, MRPS17, LINC02210, GARNL3, CELA2A, PSTK, GADL1, CCDC27, PCBD2, PRR19, HINFP, EFHB, PAAF1, PXMP4, KIAA0825, GTF2H5, CCDC142, AC010287.1, CTC-543D15.1, SCLY, GOLGA6L22, CRYZL1, DZANK1, ZSCAN25,
ZBTB25, FBXO24, AP4S1, FAM161A, IRAK1BP1, PTCD2, ZNF7, TMEM116, SPATA17, EFCAB11, ZFP82, RP4-701O16.5, CERS5, AC009961.2, RD3, MTHFD2L, CCDC38, CATSPERG, PABPC1P11, SLC9B1, LRRC27, RPS6P20, AP1M1, KCNE4, ZRANB3,
UTS2B, MCPH1, METTL2B, PPP5D1P, AOX2P, THAP6, CFAP418, EIF4E, EFCAB5, LAMB4, PHYHD1, TBC1D24, ZNF583, ALG14, BEND2, ZNF570, LA16C-431H6.6, FBXL18, CECR2, SVOP, TERF1, WDR12, PCDHB11, PPIL6, DMC1,
HEMK2, HACE1, TATDN3, TRIM73, SLC26A8, KLHL35, RPGRIP1L, ZIK1P1, CCDC157, TSEN2, FAM221B, CYP1A2, CCDC163, ZCWPW2, DNAL1, MOK, CTD-2521M24.4, CDKL3, ZNF343, SWSAP1, UQCRHL, ZC2HC1C, HARBI1, ZNF280B, CFAP263,
DBF4B, PDILT, RP11-428G5.7, LINC03042, RP11-455G16.1, TMEM105, CTC-281F24.3, PTCD1, LRRC74B, FER1L5, RHD, LIN52, DTD2, KCNAB3, WHAMMP3, SPACA9, SYCP1, NME7, RNASEH2B, ZNF726, PCLAF, CA6, CDC20B, RPL7P41, C12orf76,
AK9, BET1, PNPLA4, UBOX5, CYP3A43, INO80C, CTD-2554C21.2, GRM6, NKAP, WTIP, DPF2, TMEM138, RP11-77H9.1, ASCC1, NUP42, TMPRSS7, AC007040.11, FAM221A, HRK, LRTOMT, GABPB1, TSLIG3C, AL354828.1, UNC79, METTL2A,
AMY1A, CTD-2547L16.3, GNAI3, ZNHIT3, GALR1, LLPH, MSANTD1, TMEM39B, LCTL, LRRC2, TLL2, TAF8, DOCK8-AS1, LYRM4, MOBP, UTP15, VWA5B1, SYT5, FAM229B, SNRPD1, DRC8, METTL8, CAMKMT, GDPD1, ST8SIA5,
MTFMT, NDUFV3, GSDMA, ZNF225, SGK3, PSMD10P2, ZNF333, PRORSD1P, NPFFR1, WHAMMP2, GPRASP3, ZNF829, ZNF714, SKA1, C12orf60, STPG1, MAS1, PANO1, CHAF1B, SLC25A30, TERB1, CMC2, PKD1L2, ANKRD45, RILPL1
